Organism: Gallus gallus
Source: Gene Ontology annotations
Aspect: biological process
Evidence codes: ISS sequence or structural similarity

Genes annotated directly (1):
- H2AFYMACROH2A1 (macroH2A.1 histone): involved in, ISS

GO term: regulation of NAD metabolic process
Any process that modulates the frequency, rate or extent of NAD metabolic process.
Identifier: GO:1902688
Synonyms: regulation of NAD (oxidized) metabolic process; regulation of NAD (oxidized) metabolism; regulation of NAD metabolism; regulation of nicotinamide adenine dinucleotide metabolic process; regulation of nicotinamide adenine dinucleotide metabolism; regulation of oxidized NAD metabolic process
Parent terms: is a regulation of purine nucleotide metabolic process
Regulates: regulates NAD+ metabolic process
